# ceramide transfer activity (GO:0120017)

Organism: Homo sapiens
Source: miEAA, GO Annotations indirect mature

microRNAs (85):
- hsa-let-7f-2-3p
- hsa-miR-1185-1-3p
- hsa-miR-1185-2-3p
- hsa-miR-1224-3p
- hsa-miR-1260a
- hsa-miR-1260b
- hsa-miR-1273h-5p
- hsa-miR-1293
- hsa-miR-1305
- hsa-miR-149-3p
- hsa-miR-1911-5p
- hsa-miR-194-5p
- hsa-miR-204-3p
- hsa-miR-30b-3p
- hsa-miR-30c-1-3p
- hsa-miR-30c-2-3p
- hsa-miR-3122
- hsa-miR-3174
- hsa-miR-335-5p
- hsa-miR-34b-3p
- hsa-miR-3614-5p
- hsa-miR-363-5p
- hsa-miR-3689a-3p
- hsa-miR-3689b-3p
- hsa-miR-3689c
- hsa-miR-3689d
- hsa-miR-377-5p
- hsa-miR-379-3p
- hsa-miR-3913-5p
- hsa-miR-411-3p
- hsa-miR-4276
- hsa-miR-4436a
- hsa-miR-4483
- hsa-miR-450a-1-3p
- hsa-miR-455-3p
- hsa-miR-4646-5p
- hsa-miR-4691-5p
- hsa-miR-4700-3p
- hsa-miR-4716-5p
- hsa-miR-4726-3p
- hsa-miR-4728-5p
- hsa-miR-4747-5p
- hsa-miR-4795-5p
- hsa-miR-490-3p
- hsa-miR-5000-3p
- hsa-miR-5008-5p
- hsa-miR-5011-5p
- hsa-miR-515-5p
- hsa-miR-5190
- hsa-miR-5196-5p
- hsa-miR-519d-5p
- hsa-miR-519e-5p
- hsa-miR-548as-3p
- hsa-miR-5581-3p
- hsa-miR-5695
- hsa-miR-6086
- hsa-miR-629-3p
- hsa-miR-6499-3p
- hsa-miR-6500-3p
- hsa-miR-6513-5p
- hsa-miR-6516-5p
- hsa-miR-660-3p
- hsa-miR-660-5p
- hsa-miR-6721-5p
- hsa-miR-6745
- hsa-miR-6748-5p
- hsa-miR-6749-3p
- hsa-miR-6756-5p
- hsa-miR-6766-5p
- hsa-miR-6769a-5p
- hsa-miR-6769b-5p
- hsa-miR-6779-5p
- hsa-miR-6780a-5p
- hsa-miR-6785-5p
- hsa-miR-6788-5p
- hsa-miR-6792-3p
- hsa-miR-6799-5p
- hsa-miR-6807-5p
- hsa-miR-6851-5p
- hsa-miR-6883-5p
- hsa-miR-7106-5p
- hsa-miR-7847-3p
- hsa-miR-7851-3p
- hsa-miR-7977
- hsa-miR-887-5p
